mmu-miR-764-5p
Mus musculus, RegNetwork

Targets (232):
Aacs, Ablim3, Acad11, Acp7, Adam9, Agl, Agtr2, Ammecr1, Ampd1, Angptl7, Ankmy2, Ankrd52, Aqp11, Arap1, Arhgef40, Arid2, Arid4a, Arl4c, Arl8b, Ate1, Atl2, Atp10d, Atxn7l1, Bcl2l2, Bcl3,
Braf, Calm1, Catsperg1, Ccdc30, Ccdc92b, Cckbr, Cct3, Cd40lg, Cdh8, Cdk14, Cdon, Cdyl, Cfap58, Chmp4c, Cimip2b, Cirbp, Clec2m, Cnot6, Cntnap2, Cops8, Coq10a, Cse1l, Ctnnbl1, Ctsa, Cxcl14,
Cxxc4, Cyp4f14, Dach1, Dap3, Dapk2, Dcaf10, Dcp1a, Dmc1, Dnai4, Dnajb5, Dnajc18, Ebp, Eloa, Endou, Ensa, Eogt, Eppin, Etnk1, Fam117a, Fam78b, Fancd2os, Fat2, Fbn1, Fbxo33, Fezf1,
Fgf14, Gal3st3, Galc, Gm5142, Gm7334, Gp2, Gprc5b, Grk2, Grk6, Gtpbp3, H13, H3f3b, Hcfc1r1, Hdac9, Herpud1, Hes5, Hexa, Htra3, Igsf1, Ilrun, Ino80, Irf1, Jtb, Junb, Kbtbd2,
Kcnd2, Kcnh1, Kcnk2, Kdm3b, Kif1b, Kif21b, Kit, Klhl18, Klhl29, Lcor, Lgmn, Lrp4, Lrrc4c, Lrrfip2, Lrrk1, Lyz3, Macroh2a1, Map1a, Mapk10, Marcks, Mars2, Mbd2, Mesp1, Mgat4c, Miso1,
Msh2, Myo15a, Naa15, Nampt, Ncbp1, Ncdn, Ndor1, Ndufs7, Necab3, Nfat5, Nfe2l1, Nfkbid, Nt5c3b, Onecut2, Orc5, Pan3, Pank3, Papola, Parpbp, Pcnx2, Pde3b, Pdzk1, Peli1, Phf13, Pik3r3,
Plekhb1, Pold4, Poldip2, Pp2d1, Ppcs, Ppil1, Ppp2r5d, Ppp6c, Prep, Prss40, Prss44, Psd2, Ptgdr, Pth2r, Ptpn9, Rapgef4, Rasgef1c, Rbm5, Rdx, Rgs4, Rhoq, Rnf38, Rps6kb1, Rsrc2, Scube2,
Sebox, Septin11, Serinc4, Serpina3c, Sgcb, Sit1, Skap1, Slc36a1, Slc38a1, Slc46a3, Smap1, Smarcd1, Snca, Snta1, Sp2, Spdya, Spout1, Srrd, Srsf10, Srsf2, Stmnd1, Stox2, Stub1, Syde1, Taok2,
Tbpl1, Tcap, Tcf15, Terf2, Tmem216, Tmem54, Tnrc6b, Tns2, Tpm3, Tpm4, Trir, Trpm8, Tslp, Tspan7, Ttn, Ube2z, Uchl1, Umod, Usp9x, Vapb, Wdr44, Wdr6, Wnk4, Ypel2, Zbtb4,
Zc3h15, Zc3hav1l, Zdhhc7, Zfp280c, Zfp395, Zscan12, Zswim4
